Organism: Caenorhabditis elegans
Source: WormEnrichr library Coexpression Predicted GO Biological Process 2018
Set type: genes predicted for the term from their co-expression with genes already linked to it

Genes (46):
apc-11, ari-1.4, bub-3, bud-31, cdk-1, crn-1, cyb-1, cyn-10, dscc-1, dxbp-1, efl-1, F56F11.4, gut-2, H35B03.2, hel-1, K08E4.2, kbp-1, kbp-2, lin-37, lin-52, lin-53, lsm-4, M106.7, mcm-10, mcm-7,
mdf-2, mis-12, mrg-1, pcn-1, pen-2, pmlr-1, pqbp-1.1, psf-1, psf-2, ran-1, rfc-3, rpa-2, snrp-3, spt-4, ssup-72, sut-6, T19H12.2, tipn-1, tsp-12, ung-1, ZK973.9

Gene set: RNA polymerase II transcriptional preinitiation complex assembly (GO:0051123)
